# mitochondrial translational initiation

Organism: Macaca mulatta
Source: Gene Ontology annotations
Aspect: biological process
Evidence codes: IBA biological aspect of ancestor

The process preceding formation of the peptide bond between the first two amino acids of a protein in a mitochondrion. This includes the formation of a complex of the ribosome, mRNA, and an initiation complex that contains the first aminoacyl-tRNA.

Genes annotated directly (2):
- MTIF2 (mitochondrial translational initiation factor 2): involved in, IBA
- MTIF3 (mitochondrial translational initiation factor 3): involved in, IBA

Identifier: GO:0070124
Synonyms: mitochondrial translation initiation
Parent terms: is a translational initiation; part of mitochondrial translation
